OLIG2 23332759 CHIPSEQ OLIGODENDROCYTES MOUSE
Mus musculus (genes given as human orthologs), ChEA3, literature ChIP-seq library

Content: genes bound by the factor in one published ChIP-seq study

Putative targets (1813):
A1BG, AANAT, AARSD1, ABAT, ABCA13, ABCA5, ABCC1, ABCC4, ABCD2, ABLIM2, ABLIM3, ABR, ABRA, ACADL, ACAP2, ACOD1, ACSS3, ACTB, ACTL7B, ACTN4, ACTR2, ACVR2A, ADA, ADAM17, ADAM19,
ADAM7, ADAMTS15, ADAMTS5, ADAMTS7, ADAMTS9, ADAR, ADCK1, ADCY1, ADCY5, ADCYAP1R1, ADGRF5, ADGRL2, ADGRL3, ADO, ADORA3, ADRA1B, ADRA1D, ADRB2, ADSL, AFDN, AFF3, AFG2A, AGK, AGMAT, AGO1,
AGO4, AGPS, AGTR1, AHR, AHSA2P, AK7, AKAP1, AKAP11, AKAP6, AKIRIN2, AKNA, AKR1D1, AKT3, ALCAM, ALDH18A1, ALDH3B1, ALG14, ALOX5, ALX4, AMN1, AMPH, ANGEL1, ANGPT1, ANK3, ANKIB1,
ANKRD44, ANO4, ANO6, AP1S3, AP3M1, APAF1, APBA2, APH1B, APOB, APOD, APP, APPBP2, AQR, ARAP2, ARHGAP15, ARHGAP18, ARHGAP21, ARHGAP24, ARHGAP26, ARHGAP28, ARHGAP39, ARHGAP5, ARHGEF12, ARHGEF28, ARHGEF3,
ARHGEF37, ARHGEF7, ARID3B, ARID4A, ARL4A, ARL6IP1, ARL6IP5, ARMCX1, ARMCX2, ARSI, ARSJ, ASAH1, ASAH2, ASS1, ATE1, ATF1, ATF6, ATG4C, ATMIN, ATOH1, ATOH8, ATP10A, ATP1B3, ATP6V0E1, ATP8B1,
ATP9B, AUH, AVEN, AXIN1, AZI2, AZIN1, B3GALT1, B3GALT5, B4GALT1, B4GALT5, B4GALT6, BACH1, BAG1, BANP, BARD1, BASP1, BBOX1, BBS10, BBX, BCAR3, BCAT1, BCL10, BCL2, BCL9, BCOR,
BEND5, BET1, BHMT, BIN1, BIN3, BIRC2, BLOC1S5, BMAL1, BMP2, BMP3, BMP4, BMP8A, BMPER, BMPR2, BPNT2, BRD4, BRF1, BRINP1, BRIX1, BTBD9, BTD, BTF3, BTG1, BTG3, BTRC,
BUB3, BZW1, C1QTNF7, C1QTNF9, CABLES1, CACHD1, CACNA1B, CACNA1D, CACNA2D3, CACNB2, CACNG3, CACNG5, CADM1, CADM2, CADM3, CALHM6, CALU, CAMK2D, CAMKK2, CAPN5, CAPNS2, CAPZA3, CARMIL1, CASK, CASP8AP2,
CASTOR2, CAVIN2, CAVIN4, CBFA2T2, CBLB, CBLN2, CBLN4, CBX5, CBX7, CBY2, CCDC32, CCDC68, CCDC7, CCDC82, CCDC85A, CCKAR, CCL25, CCL28, CCNB2, CCND2, CCNG2, CCNH, CCNY, CCR5, CCSER1,
CD180, CD24, CD28, CD2AP, CD300LF, CD44, CD55, CD81, CD83, CD8A, CDC27, CDC37L1, CDC42, CDC42BPA, CDC42SE2, CDC5L, CDC7, CDCA7, CDH1, CDH10, CDH11, CDH19, CDH2, CDH6, CDH8,
CDK14, CDK19, CDK5RAP1, CDK5RAP2, CDKN2B, CDS2, CDV3, CDYL, CELF2, CEMIP2, CENPC, CENPF, CENPK, CERK, CETN3, CFAP20, CFLAR, CGA, CGNL1, CHAC1, CHAC2, CHCHD3, CHCHD6, CHD1, CHD6,
CHRD, CHRM3, CHRNA7, CHST11, CHST9, CHSY1, CHUK, CITED2, CKMT2, CLDN11, CLEC14A, CLINT1, CLIP1, CLIP4, CLRN3, CLSTN2, CLVS1, CMTM7, CNOT4, CNTLN, CNTN3, CNTN6, CNTNAP4, CNTNAP5, COA5,
COG6, COL14A1, COL2A1, COL4A1, COL5A2, COMMD10, COMMD8, COP1, COQ3, CORIN, COXFA4, CPA6, CPD, CPE, CPEB4, CPLX2, CPM, CPN1, CPNE4, CPOX, CPPED1, CPS1, CPVL, CRABP1, CRADD,
CRB2, CREB3L2, CREB5, CRHR2, CRIM1, CRNKL1, CRPPA, CRTAM, CRTAP, CRX, CSGALNACT1, CSMD1, CSN1S1, CSNK1G2, CSNK1G3, CSRP1, CSRP3, CTDP1, CTDSPL2, CTH, CTNNA2, CUBN, CUL1, CUL3, CXCL11,
CXCL13, CYB561, CYB5D2, CYFIP2, CYLD, CYP1A1, CYP51A1, CYP7B1, CYRIA, CYTH3, CYYR1, DAAM1, DAB1, DAB2, DAD1, DAPK1, DAPL1, DARS1, DCAF10, DCAF5, DCAF8, DCAKD, DCBLD2, DCC, DCHS1,
DCLK1, DCLK2, DCLK3, DCN, DCP2, DCUN1D1, DCX, DDHD1, DDO, DDX1, DDX10, DDX18, DDX20, DDX59, DENND1A, DERL1, DET1, DEUP1, DGKI, DGUOK, DHRS4, DHX35, DHX36, DIMT1, DIO2,
DIP2A, DIP2C, DISP2, DKK3, DLAT, DLEU7, DLGAP2, DLGAP3, DMAP1, DMD, DMRT1, DMRTA2, DMRTB1, DNAAF5, DNAI4, DNAJB8, DNAJB9, DNAJC12, DNAJC15, DNAJC27, DNAJC6, DNASE1L3, DNM3, DNMT3A, DOK6,
DPF3, DPH6, DPP10, DPP6, DPY19L1, DPY19L3, DPYD, DPYS, DPYSL3, DPYSL5, DSCAM, DSTN, DTWD2, DUSP10, DUSP14, DUSP21, DUSP4, DYNC1I1, DYNC1I2, DYNLRB2, DYNLT5, DYRK2, E2F1, E2F3, EBAG9,
EBF3, EEA1, EEF1E1, EEPD1, EFCAB10, EFCAB3, EFCAB9, EFEMP1, EFHC1, EFHD2, EFL1, EFNA5, EFNB2, EFNB3, EFR3A, EGFL6, EGLN3, EHHADH, EID1, EIF1, EIF1B, EIF2AK1, EIF2B2, EIF3H, EIF4E3,
EIF4G2, EIF4G3, EIPR1, ELAC2, ELAVL2, ELAVL4, ELF5, ELFN1, ELK3, ELMO1, ELOB, ELOVL2, ELOVL6, EMB, EMC2, EMILIN3, ENO4, ENPP6, ENTPD7, EPB41L3, EPB41L4A, EPB41L4B, EPC2, EPDR1, EPHA3,
EPHA4, EPHA5, EPHA7, EPHB3, EPSTI1, ERBB3, ERBB4, ERCC8, ERRFI1, ESAM, ETS1, ETV1, ETV5, EVA1A, EVA1B, EXO1, EXOC3, EXOC6, EXOSC9, EXT1, EZH1, EZR, F2, FABP2, FAF1,
FAH, FAM107B, FAM174A, FAM185A, FAM3C, FAM43A, FAM53B, FAM76B, FAM91A1, FANCL, FAR1, FAT4, FBN2, FBXO11, FBXO33, FBXO8, FBXW7-AS1, FCHSD1, FCSK, FEZ1, FGD3, FGD4, FGF12, FGF7, FGFR2,
FGGY, FHDC1, FIGN, FLNB, FLRT2, FLRT3, FMO9P, FNDC3A, FNDC3B, FNTB, FOLH1, FOS, FOXB1, FOXG1, FOXJ3, FOXO1, FOXQ1, FREM1, FRMD3, FRS2, FSHR, FSIP1, FSTL4, FTMT, FUT8,
FUT9, FXN, FYTTD1, FZD1, FZD2, FZD8, G2E3, GABARAPL1, GABBR2, GABRG3, GADD45A, GADD45G, GALC, GALNT17, GALNT3, GALNT5, GALNT9, GAP43, GAS2, GAS7, GASK1B, GATA3, GATA6, GATD1, GATM,
GBA3, GBE1, GCA, GCH1, GDF6, GDF7, GDNF, GDPD1, GEMIN6, GFPT1, GFRA1, GFRA2, GFRA4, GGH, GHR, GJA1, GK2, GLDN, GLI2, GLI3, GLRB, GLRX3, GMDS, GMNN, GMPR,
GNA12, GNA14, GNAO1, GNAQ, GNG13, GNL3, GNPDA2, GNS, GOLIM4, GORASP2, GPAM, GPAT3, GPATCH2, GPBP1L1, GPC4, GPC5, GPD2, GPHB5, GPM6B, GPR141, GPR149, GPR151, GPR158, GPR20, GPR37,
GPR61, GPR63, GPR68, GPR85, GPT2, GPX7, GRAMD2B, GRB14, GRHPR, GRIA2, GRIA3, GRID2, GRIK1, GRIK2, GRIN3A, GRIP1, GRM7, GRXCR2, GSAP, GSDMC, GTF2E2, GTF2H1, GULP1, GZMK, HACE1,
HADHA, HAO1, HAPLN1, HARS1, HAS2, HCN1, HCN4, HCRTR2, HDAC2, HDGFL1, HEATR6, HEMK2, HERC2, HES1, HEXA, HEYL, HIPK3, HIVEP3, HMGA2, HMGB1P1, HNF4G, HNRNPA2B1, HNRNPH1, HOOK1, HRH4,
HS3ST1, HS3ST6, HSD17B3, HSF2, HSPA12A, HSPA4L, HSPA5, HSPA8, HTR1A, HTR1B, HTR1F, HTR2A, HTR2B, HTR7, HUS1, ICE2, ID2, ID4, IDI1, IER5, IGF1R, IGFBP7, IGSF11, IHH, IL16,
IL1R1, IL1R2, IL1RAP, IL22RA1, IL33R, IL6R, IL6ST, IMP4, IMPG1, INHBA, INO80D, INPP4B, INPP5D, INTS10, INVS, IPCEF1, IPPK, IQSEC3, IRAK1BP1, IRF2, IRF4, IRS1, IRX1, IRX4, IRX5,
IRX6, ITGA1, ITGA11, ITGA4, ITGA8, ITGAL, ITGB6, ITGB8, ITPR3, ITPRID2, IVNS1ABP, JAG1, JAK1, JAK2, JAKMIP3, JAM2, JAM3, JKAMP, JPH1, JRKL, KALRN, KANK4, KCNA10, KCNA3, KCNE2,
KCNE4, KCNH5, KCNH8, KCNIP2, KCNIP4, KCNJ12, KCNJ2, KCNJ3, KCNJ5, KCNK2, KCNK9, KCNMA1, KCNN2, KCNRG, KCNS2, KCNV1, KHDRBS2, KHDRBS3, KIDINS220, KIF13B, KIF16B, KIF1B, KIF20B, KIF5B, KIF5C,
KIRREL3, KLF12, KLF13, KLF15, KLF7, KLHL14, KLHL29, KRT18, KRTAP13-2, KRTAP7-1, LAP3, LARGE2, LATS2, LAYN, LBP, LBR, LCA5, LDB2, LDHAL6B, LEF1, LEMD3, LETMD1, LGR4, LHFPL1, LHFPL2,
LIFR, LIMCH1, LIN28A, LIPI, LIPN, LMCD1, LMNA, LMNB1, LMO4, LMO7, LNPEP, LNX1, LONP2, LPAR4, LRATD1, LRCH1, LRFN5, LRP11, LRP1B, LRP2, LRPAP1, LRRC1, LRRC17, LRRC4, LRRC40,
LRRC4C, LRRC55, LRRC7, LRRFIP2, LRRK1, LRRN3, LRRTM1, LRRTM2, LRRTM4, LYPD1, LYPLAL1, LYST, LYZL1, LZTS1, MAB21L2, MACROH2A1, MAF, MAFB, MAGED1, MAGI3, MAN2A1, MANBA, MAOA, MAOB, MAP2,
MAP2K6, MAP3K1, MAP4K4, MAPK3, MAPRE1, MARF1, MARK1, MAT2B, MB21D2, MBD2, MBNL1, MBP, MC2R, MCOLN3, MCTP2, MDFIC, MDGA2, MECOM, MED28, MED8, MEGF10, MEGF9, MEI4, MEIS1, MEIS2,
MEMO1, METAP2, MEX3B, MEX3C, MFAP3, MFHAS1, MGAT4A, MGAT4C, MGAT5, MIB1, MICAL2, MICU3, MID2, MIOS, MIR100, MIR124-2, MIR137, MIR138-1, MIR190A, MIR205, MIR21, MIR218-1, MIR3120, MIR32, MIR331,
MIR346, MIR551B, MIR568, MIR592, MIR598, MIR708, MIR761, MIR802, MIR873, MIR874, MIR876, MIR9-2, MIRLET7I, MIS18BP1, MITF, MKRN1, MLLT10, MMD, MME, MOB1B, MOB2, MOBP, MOCS2, MOGAT1, MON1B,
MORC3, MPDZ, MPG, MPO, MPRIP, MREG, MRPL17, MRPS15, MSC, MSRB2, MTHFD1L, MTHFS, MTMR10, MTPN, MTR, MTUS1, MUC13, MUC15, MYC, MYCBP2, MYCT1, MYLIP, MYO10, MYO1D, MYO1E,
MYO5A, MYOT, NAA20, NACC1, NAP1L4, NARS2, NAV3, NCALD, NCAM1, NCAM2, NCAPD3, NCEH1, NCK2, NCOA1, NCOA2, NCS1, NDFIP2, NDST3, NDST4, NDUFB2, NDUFS4, NDUFS5, NDUFV3, NECAB1, NECTIN3,
NEDD4L, NEGR1, NEIL3, NEK1, NEK11, NETO1, NEURL1, NEURL1B, NEURL2, NEUROD6, NF1, NFASC, NFIA, NFIL3, NFKBIZ, NFYC, NIBAN1, NID2, NIPAL2, NKX2-2, NKX6-1, NKX6-2, NLGN1, NLK, NLN,
NMBR, NMD3, NMT2, NMUR2, NNMT, NOD1, NODAL, NOL10, NOL4, NOTCH2, NOX3, NPAS1, NPFFR2, NPHP3, NPM1, NPY, NPY2R, NR1H4, NR1I2, NR1I4, NR2C2, NR2F1, NR2F2, NR3C1, NR3C2,
NR4A2, NRBF2, NRCAM, NRDC, NRF1, NRG1, NRIP3, NRP1, NRSN1, NRXN1, NRXN3, NSG1, NSMCE2, NT5DC3, NTM, NTN1, NTRK3, NUAK1, NUDT12, NUP155, NUP160, NUP35, NXPH1, ODF1, OGA,
OLFM3, OLFM4, OLFML2A, OLIG1, OPCML, OPHN1, OPN5, OPRM1, ORAI2, OSBP2, OSBPL9, OSR1, OSR2, OSTF1, OSTN, OXCT1, OXGR1, OXR1, OXSM, P2RX2, P2RY12, PABIR1, PABPC3, PABPC5, PACRG,
PAFAH1B2, PAICS, PAK2, PAK5, PALM, PALM2AKAP2, PAM, PAPOLA, PAPOLB, PAPSS2, PAQR3, PAQR5, PARD3B, PARD6G, PAWR, PAX1, PAX7, PBX1, PBX3, PCCB, PCDH17, PCDH18, PCDH20, PCDH7, PCDH9,
PCDHGC5, PCNX1, PCSK1, PCSK9, PCTP, PCYT1B, PDAP1, PDE1A, PDE1C, PDE3A, PDE4B, PDE4D, PDE5A, PDE6A, PDE7A, PDHX, PDIA2, PDK4, PDLIM1, PDLIM3, PDLIM5, PDSS2, PEMT, PENK, PEX11G,
PEX12, PEX2, PFKM, PGAP1, PGR, PHACTR2, PHEX, PHF11, PHF14, PHKB, PHLPP1, PHTF1, PHTF2, PHYHIPL, PIAS1, PIAS2, PIGQ, PIGT, PIK3AP1, PIK3C3, PIK3R1, PIP4P2, PITPNB, PKIA, PKN2,
PLB1, PLCB1, PLCB4, PLCD4, PLCH1, PLCL1, PLEKHG1, PLEKHH1, PLG, PLIN2, PLK2, PLOD2, PLPP3, PLPP4, PLPP7, PLPPR1, PLPPR4, PLPPR5, PLS1, PLSCR4, PLTP, PLXDC2, PLXNA2, PLXNB3, PLXND1,
PMAIP1, PMFBP1, PODXL, POFUT2, POLDIP3, POLE4, POLL, POLR1A, POLR2E, POLR3B, POSTN, POU1F1, POU2AF1, POU2F1, POU3F3, POU3F4, POU5F2, PPA2, PPCDC, PPFIBP1, PPIC, PPIL4, PPM1B, PPP1CC, PPP1R12A,
PPP1R15B, PPP1R17, PPP1R1C, PPP1R9A, PPP2R1B, PPP2R2A, PPP2R2D, PPP2R3A, PPP2R3C, PPP3CA, PPP3CB, PPP4R2, PPP6C, PRAG1, PRDM2, PRELID3A, PREX2, PRG4, PRIM2, PRKACB, PRKCA, PRKCE, PRKN, PRLHR, PROKR2,
PRPF18, PRPF40A, PRPS1, PRR5L, PRRG1, PRRG4, PRSS23, PSAPL1, PSAT1, PSEN1, PSEN2, PSMD10, PSME3IP1, PSMG4, PTAFR, PTCH1, PTCHD1, PTEN, PTGFRN, PTGR3, PTGS1, PTH2R, PTN, PTPN12, PTPN4,
PTPRM, PTPRT, PTX3, PURB, PURG, PWWP2B, QTMAN, RAB12, RAB18, RAB28, RAB32, RAB6B, RABGAP1L, RAC1, RAD23B, RAD51D, RALGPS2, RAMP3, RANBP17, RANBP6, RAP1A, RAP1GDS1, RAP2A, RAPGEF2, RAPGEF5,
RARS1, RASA1, RASAL2, RASGEF1C, RASGRP1, RASGRP3, RBKS, RBM22, RBM25, RBM4, RBPJ, RCN1, RECK, RECQL, REEP3, RELL1, RELN, REV3L, RFC3, RFK, RFX3, RGMA, RGR, RGS14, RGS7BP,
RHCG, RHOH, RHOQ, RIC8B, RIMBP2, RIOK2, RIOX2, RIPK2, RIT2, RNASEL, RND3, RNF121, RNF13, RNF138, RNF144A, RNF144B, RNF152, RNF166, RNF217, RNF24, RNF32, RNPC3, ROBO1, ROBO2, ROCK1,
RORA, ROS1, RPE, RPE65, RPIA, RPL38, RPRM, RPS17, RPS27, RPS29, RPS4Y2, RPS6KA2, RPTOR, RPUSD4, RRAGA, RRM1, RRN3, RRS1, RSBN1L, RSU1, RTKN2, RTN4, RTTN, RUNX2, RWDD3,
RXRG, RYBP, S100A11, SACM1L, SAE1, SAMD3, SAMD4A, SAMD5, SARS1, SAT1, SCAF8, SCEL, SCFD1, SCFD2, SCHIP1, SCIN, SCN10A, SCRG1, SCRN3, SEC14L5, SEC23A, SEC61A1, SEC61G, SECISBP2L, SEMA3A,
SEMA3C, SEMA3E, SEMA4C, SEMA5A, SEMA6D, SERINC5, SERTAD4, SESN3, SESTD1, SETD5, SEZ6L, SFTPD, SGCD, SGK1, SGMS1, SGMS2, SGSM3, SH2B2, SH2D3C, SH2D4A, SH2D4B, SH3BP4, SH3GLB1, SHANK2, SHISA2,
SHISA3, SHISA6, SIAH2, SIAH3, SIKE1, SIL1, SIPA1L1, SIPA1L3, SKIC8, SLAIN2, SLC10A2, SLC14A2, SLC16A7, SLC17A6, SLC18A1, SLC18A2, SLC1A1, SLC1A3, SLC1A4, SLC22A23, SLC24A2, SLC24A5, SLC25A1, SLC26A7, SLC2A2,
SLC30A1, SLC30A5, SLC30A7, SLC35A5, SLC35H1, SLC37A1, SLC38A1, SLC38A9, SLC39A11, SLC41A2, SLC44A1, SLC44A3, SLC45A1, SLC48A1, SLC4A3, SLC5A3, SLC67A2, SLC6A1, SLC6A15, SLC6A8, SLC75A1, SLC7A11, SLC7A9, SLC8A3, SLC9B2,
SLC9C1, SLCO3A1, SLCO4C1, SLF1, SLFNL1, SLIT2, SLIT3, SLITRK1, SLITRK5, SLITRK6, SMAD2, SMARCAL1, SMARCE1, SMC5, SMURF2, SNAPC1, SND1, SNN, SNRK, SNRPB, SNTB1, SNTN, SNX18, SNX19, SNX30,
SNX7, SOCS1, SOCS2, SOD1, SORCS3, SORL1, SOS1, SOS2, SOX10, SOX11, SOX13, SOX2, SOX6, SP4, SP8, SPACA1, SPATA13, SPATA2, SPATS2L, SPC25, SPINK13, SPINK8, SPOCK3, SPON1, SPP2,
SPRED2, SPRY1, SPRY2, SPTAN1, SPTLC3, SQOR, SREK1, SRGAP2, SRP72, SRPK2, SRSF4, SSPN, SST, SSU72, SSX2IP, ST6GAL1, ST7, ST8SIA2, ST8SIA4, STAG1, STAG2, STAM, STARD13, STARD3NL, STIM2,
STK11, STK17B, STK32A, STK39, STK40, STOML3, STON1, STRAP, STX17, STX6, STX8, SUCLA2, SUCLG2, SULT1C2, SULT2A1, SV2C, SWAP70, SYNPO2, SYNPR, SYPL1, SYT1, SYT13, SYT8, SYTL3, TACC1,
TACC2, TACC3, TACR3, TAF13, TAF2, TAFA4, TANC2, TANK, TARS1, TAX1BP1, TBC1D10A, TBC1D14, TBC1D2, TBC1D21, TBC1D5, TBCC, TBCEL, TBL1X, TBL1XR1, TBX18, TBX2, TBX3, TBX5, TCEA1, TCERG1L,
TCF12, TCP11L1, TDRD3, TEAD1, TECRL, TECTA, TECTB, TENM1, TENM2, TENM4, TENT4A, TENT5A, TENT5C, TET1, TFDP2, TFEC, TFPI2, TGDS, TGFB2, TGFBR2, TGFBR3, TGIF1, THADA, THRB, THRSP,
THSD7A, THSD7B, TIAM1, TIMM10B, TINAG, TJP1, TLE1, TLE3, TLE4, TLR4, TM7SF3, TMC1, TMED10, TMEFF2, TMEM100, TMEM106B, TMEM126B, TMEM135, TMEM140, TMEM163, TMEM164, TMEM17, TMEM170B, TMEM182, TMEM192,
TMEM196, TMEM33, TMEM53, TMEM59, TMEM63A, TMEM68, TMEM79, TMPO, TMSB4X, TMTC2, TMX1, TNFAIP8, TNFRSF17, TNFRSF1A, TNFSF11, TNFSF13B, TNIK, TNNI3K, TNP1, TNR, TNS1, TOLLIP, TOM1L2, TOX, TOX3,
TP63, TPD52L1, TPH1, TPK1, TPO, TPP2, TPRG1, TRAFD1, TRAK1, TRAK2, TRANK1, TRAPPC6B, TRDN, TRH, TRHDE, TRIB2, TRIM2, TRIM24, TRIM72, TRIML2, TRMT5, TRPC3, TRPC6, TRPC7, TRPM3,
TRUB1, TRUB2, TSC22D1, TSC22D2, TSC22D3, TSEN15, TSG101, TSGA10, TSHR, TSLIG3A, TSPAN11, TSPAN12, TSPAN3, TTI1, TTR, TUBB2B, TUBB3, TUBB6, TUBGCP3, TUBGCP5, TUT1, TWF1, TXNL1, TYRP1, TYW5,
UBASH3B, UBE2D2, UBE2D3, UBE3A, UBN2, UBTD1, UBTF, UCHL3, UCHL5, UCK2, UCMA, UGT8, UNCX, URM1, USP15, USP25, USP31, USP40, USP46, USP47, UTP18, UTRN, VAC14, VCL, VEPH1,
VGLL2, VIM, VLDLR, VPS13B, VPS37B, VPS45, VPS50, VTA1, VTI1A, VWA3A, VWA5B1, VWC2L, WARS2, WBP4, WDFY2, WDFY3, WDR1, WDR3, WDR7, WDR75, WDSUB1, WHRN, WNT2B, WNT5A, WNT7B,
WWC2, WWP1, WWP2, WWTR1, XKR5, XPNPEP1, XPO4, XPR1, XRCC4, XRCC5, XRN2, XRRA1, XTBD1, YIPF1, YIPF7, ZBTB1, ZBTB10, ZBTB14, ZBTB20, ZBTB37, ZBTB38, ZBTB43, ZC3H14, ZCCHC12, ZDHHC2,
ZDHHC21, ZEB1, ZEB2, ZFAND3, ZFAT, ZFP36L1, ZFP64, ZFYVE1, ZIC1, ZKSCAN3, ZMAT4, ZNHIT6, ZSWIM2
